Organism: Mus musculus
Source: miEAA, miRPathDB GO Biological process mature

microRNAs (3):
mmu-miR-206-3p, mmu-miR-1a-3p, mmu-miR-222-3p

microRNA set: rRNA metabolic process
